regulation of postsynaptic membrane neurotransmitter receptor levels (GO:0099072)
Homo sapiens, miEAA, GO Annotations indirect mature

microRNAs (83):
- hsa-miR-100-3p
- hsa-miR-10a-5p
- hsa-miR-1202
- hsa-miR-1225-3p
- hsa-miR-1229-3p
- hsa-miR-124-3p
- hsa-miR-1273h-5p
- hsa-miR-1283
- hsa-miR-143-3p
- hsa-miR-145-5p
- hsa-miR-219a-1-3p
- hsa-miR-2355-5p
- hsa-miR-27a-3p
- hsa-miR-27b-3p
- hsa-miR-29c-3p
- hsa-miR-30a-5p
- hsa-miR-30b-3p
- hsa-miR-30c-1-3p
- hsa-miR-30c-2-3p
- hsa-miR-3134
- hsa-miR-3148
- hsa-miR-3154
- hsa-miR-3159
- hsa-miR-3161
- hsa-miR-3162-5p
- hsa-miR-3185
- hsa-miR-324-3p
- hsa-miR-329-5p
- hsa-miR-331-3p
- hsa-miR-335-3p
- hsa-miR-335-5p
- hsa-miR-34a-5p
- hsa-miR-3620-3p
- hsa-miR-3688-3p
- hsa-miR-3689a-3p
- hsa-miR-3689b-3p
- hsa-miR-3689c
- hsa-miR-3714
- hsa-miR-376a-5p
- hsa-miR-3916
- hsa-miR-3927-3p
- hsa-miR-3972
- hsa-miR-3978
- hsa-miR-409-3p
- hsa-miR-4259
- hsa-miR-4423-3p
- hsa-miR-4425
- hsa-miR-4534
- hsa-miR-4635
- hsa-miR-4691-3p
- hsa-miR-4762-3p
- hsa-miR-4776-3p
- hsa-miR-4796-3p
- hsa-miR-500a-5p
- hsa-miR-501-5p
- hsa-miR-510-3p
- hsa-miR-513a-5p
- hsa-miR-526b-5p
- hsa-miR-541-5p
- hsa-miR-548c-3p
- hsa-miR-548m
- hsa-miR-5584-5p
- hsa-miR-5680
- hsa-miR-599
- hsa-miR-605-3p
- hsa-miR-6124
- hsa-miR-615-3p
- hsa-miR-633
- hsa-miR-651-3p
- hsa-miR-665
- hsa-miR-6732-3p
- hsa-miR-6779-5p
- hsa-miR-6780a-5p
- hsa-miR-6788-5p
- hsa-miR-6802-3p
- hsa-miR-6831-5p
- hsa-miR-6865-3p
- hsa-miR-8082
- hsa-miR-8084
- hsa-miR-873-5p
- hsa-miR-887-5p
- hsa-miR-9-5p
- hsa-miR-98-5p
